Organism: Homo sapiens
Source: GeneSigDB
Tissue: In Vitro
Study organism: Human
Platform: Agilent_Human1A
Source paper: PMID 15994931, Table4b1

Genes (8):
LAMB2, TCEA2, PPA2, PPP3CA, TTC3, SMARCA1, GPSM1, CD99

Signature: InVitro_Skotheim05_15genes_DownRegulated
Table 4b. The most significantly down-regulated genes  in the undifferentiated and pluripotent embryonal carcinomas compared with the differentiated tissue samples 
